Organism: Homo sapiens
Source: miEAA, HMDD precursor

microRNAs (21):
- hsa-let-7a-5p
- hsa-mir-126
- hsa-mir-144
- hsa-mir-146a
- hsa-mir-146b
- hsa-mir-148a
- hsa-mir-150
- hsa-mir-182
- hsa-mir-204
- hsa-mir-21
- hsa-mir-214
- hsa-mir-221
- hsa-mir-222
- hsa-mir-23b
- hsa-mir-27a
- hsa-mir-34a
- hsa-mir-34b
- hsa-mir-375
- hsa-mir-449b
- hsa-mir-584
- hsa-mir-639

microRNA set: Carcinoma, Thyroid
